# glycerophospholipid metabolic process

Organism: Bos taurus
Source: Gene Ontology annotations
Aspect: biological process
Evidence codes: IBA biological aspect of ancestor; IEA electronic annotation; ISS sequence or structural similarity

The chemical reactions and pathways involving glycerophospholipids, any derivative of glycerophosphate that contains at least one O-acyl, O-alkyl, or O-alkenyl group attached to the glycerol residue.

Genes annotated directly (4):
- GPAT2 (glycerol-3-phosphate acyltransferase 2, mitochondrial): involved in, IBA
- PLA2G15 (phospholipase A2 group XV): involved in, ISS
- GPAM (glycerol-3-phosphate acyltransferase, mitochondrial): involved in, IBA
- PGP (phosphoglycolate phosphatase): involved in, IEA; ISS

Genes annotated directly: involved in, IEA (4):
GNPAT ABHD4 PLA2G4A LPCAT2

Further genes annotated to more specific terms (190):
PGAP3, ABHD12B, MTMR3, MTMR9, ETNK1, PTDSS1, OC90, CWH43, ENPP2, LPCAT3, LIPI, PIP5K1C, PLCB2, PITPNC1, G1K1P6, AGPAT4, PIGW, MTMR8, PLA2G2E, PLA2G2D3, CEPT1, CDS1, INPP5F, DGKI, AGPAT2,
PLD2, PISD, PIK3CG, BPNT1, HDHD5, ATG14, PIP5K1B, LOC615045, MBOAT2, PCYT1B, PIGS, DGKZ, PTDSS2, TAMM41, PAFAH1B1, MPPE1, PIGA, PI4KA, PLA2G5, PNPLA3, PLCH2, INPPL1, LOC507201, ABHD3, PLA2G16,
PIK3CA, A0A3Q1MI16, PLA2G3, LOC100297709, HYCC1, DPM2, CHKB, PIP4K2B, INPP5B, MBOAT1, PCYT2, PCYT1A, PIP4K2A, LPCAT4, APOA4, IP6K2, PI4KB, PI4K2A, NR1H2, INPP5J, ALOX15, MTMR7, APOA2, PTEN, LIPH,
PGAP4, BPNT2, DGKQ, CDS2, PLA2G7, PIGX, PI4K2B, PNPLA7, DDHD1, SACM1L, IMPA1, UVRAG, ABHD16A, PIGV, PIK3C2A, MTMR2, PGAP2, PLA2G2F, PIP4K2C, LPGAT1, PLAAT1, CHKA, PLA2G6, DGKK, PLA2G4B,
HADHA, PGS1, MTM1, MTMR1, DPM1, ITPKB, INPP5A, PIGC, PIGG, PEMT, INPP4B, PIGM, INPP4A, GPAT4, LPIN1, AGPAT1, LOC521746, ARV1, PLCB1, GDPD3, VAC14, DGKH, PLA2G1B, ETNK2, PIP5K1A,
DGKG, PIGB, DGKE, PIK3C2G, ABHD5, ABCA3, PIGO, PIP4P1, PIP5KL1, MTMR6, NAPEPLD, A0A3Q1MBJ2, PIGN, PNPLA6, PLCD1, PLA2G4F, PIGF, PIGZ, PIP4P2, DGKD, PIGH, HYCC2, E1B8W6, PLCG1, DGKA,
INPP5K, SMPD4, PNPLA8, IMPA2, CDIPT, ABHD12, SYNJ2, PIGY, PLCL2, PIKFYVE, PIGU, PIK3R1, ABHD8, IP6K3, APOA1, PIGL, OCRL, MBOAT7, PIK3C3, PIK3C2B, PIK3CB, FIG4, MTMR4, ITPKC, PLCG2,
INPP5E, SELENOI, ABHD6, NR1H3, INPP1, PLD1, PIGQ, PIGK, INPP5D, ACP6, PLA2G4D, PIK3CD, PLCB4, SYNJ1, CHPT1

Identifier: GO:0006650
Synonyms: glycerophospholipid metabolism; phosphoglyceride metabolic process; phosphoglyceride metabolism
Parent terms: is a phospholipid metabolic process; is a glycerolipid metabolic process
Child terms with annotated genes: GPI anchor metabolic process (30); phosphatidylserine metabolic process (11); phosphatidylethanolamine metabolic process (18); CDP-diacylglycerol metabolic process (7); platelet activating factor metabolic process (3); phosphatidylcholine metabolic process (37); phosphatidylglycerol metabolic process (18); phosphatidic acid metabolic process (22); glycerophospholipid biosynthetic process (114); glycerophospholipid catabolic process (14); phosphatidylinositol metabolic process (54); 1-phosphatidyl-1D-myo-inositol 4,5-bisphosphate metabolic process (5); 1-phosphatidyl-1D-myo-inositol 3,5-bisphosphate metabolic process (2); phosphatidylinositol 5-phosphate metabolic process (1); lysobisphosphatidic acid metabolic process (2)
